Organism: Homo sapiens
Source: CellMarker 2.0
Tissue: Gastrointestinal tract
Condition: Gastrointestinal stromal tumor

Marker genes (2):
- ANO1 (anoctamin 1): reported as DOG1; experiment (PMID 33714983)
- KIT (KIT proto-oncogene, receptor tyrosine kinase): experiment (PMID 33714983)

Cell type: Cancer cell, Gastrointestinal tract, Gastrointestinal stromal tumor
Cell Ontology: CL:0001064
Papers: NUTM1-rearranged colorectal sarcoma: a clinicopathologically and genetically distinctive malignant neoplasm with a poor prognosis. Modern pathology : an official journal of the United States and Canadian Academy 2021 (PMID 33714983)
